Transcription factor: SUMO2 (small ubiquitin like modifier 2) (part 2 of 4)
Species: Homo sapiens
Database: TFLink, small- and large-scale evidence

Targets, continued:
ELK3 COBL NACC2 ORC1 ADIPOR2 FOXH1 VPS33A ZSCAN26 WWC2 PAH TMEM223 DAZL DEPP1 GABRE AXL LNX2 SSTR1 ZMIZ1 RPL12 CELF3 FRMD4A LIPA LRRTM3 CHKB-CPT1B PALS1
NHLRC2 GSTO2 TSLIG1 B4GALNT3 KIAA0930 DOCK6 PSMD3 NEK6 LOXL3 NR3C2 NUDCD1 SLC12A9 AP1S2 ARHGEF16 MYH9 ZFHX2 PRSS35 SKOR1 DPP10 PXYLP1 PRSS16 SLC25A16 CREB3L2 TRMT61B EEF2
ORAI1 ISM1 PLAGL1 DOC2A NUDT8 FOXL2 HEXIM1 DNTTIP1 FEN1 AP1AR PLA2G12A DFFB GPR176 LMTK3 KLHL42 FCMR PIAS4 NEK9 DDX53 ZNF146 MCMDC2 RALBP1 EMC2 CASP4 GTPBP1
NDFIP1 PRXL2A EMG1 PDPR C19orf44 SLC38A2 AP4M1 NEFM SEZ6 SPATA7 KANK3 SLC60A2 STK17B TGIF1 ARHGEF6 ATP8B1 PARP16 SNTB1 MKX LRRC8A CPXM1 PRDX1 GPR149 MCCC2 MRPS24
C2CD2 RAB39B PROC SERF2 ERGIC2 RBM12B PDE12 TMEM101 PDZRN3 TRAPPC4 ACOT13 AIRIM SMIM10L2A PEX10 ASPHD1 PFN3 GCH1 PANK4 CALR ZNF24 RBM19 MPHOSPH6 CTXND1 USP43 GADL1
MAFB SYS1-DBNDD2 IFT81 PRIMA1 ACSL6 ZEB1 MPC2 CCAR1 BBS2 SORBS2 CCDC66 DLL4 TMPO FRRS1L LRFN2 IDS COMMD9 ADAMTS9 GBX1 RPAP3 RBM8A GMPS SLC38A3 DMAC2L ZNF71
SAMD8 DNAJC14 DCBLD2 CFAP99 RFT1 TMEM126A SNRPB C1orf105 BCL9 DSPP MCCC1 ABHD14A PELI3 CDKN3 SIGLECL1 PARD6B PSMA7 PDZD7 PPFIBP2 QNG1 HAMP COA8 TMCC1 HOXA4 PCDHGB1
IRS2 HSPH1 ZMAT5 MRPL52 RFX3 PEX1 ABCE1 SERPINA1 SF3A1 CLK3 TLN2 CRABP1 EREG PM20D1 PLAGL2 SAYSD1 DGAT2 JADE3 PDHB PINLYP EMC8 AP3B2 SNRK MTARC2 GSTK1
CCDC28A PMPCB PHYHIP ADPRH ABL1 PAG1 CNKSR3 ABT1 PYGM E2F3 GGH PPID APOOL MRPL30 AK5 ANKRD36C AP3D1 BBS4 ITLN2 EEF1E1-BLOC1S5 SNX7 PRDM9 MIMS1 SNAP23 FICD
ANGPTL3 POLR2D TEX14 ARID3A RPIA AP2M1 NDUFV2 TLE6 CC2D2B CEP104 CCDC116 ATP13A2 ELAC2 ZBTB40 BTN3A3 HEY1 FUT4 KDM6A NAA10 LIPT1 CFLAR MRPL19 FAM120AOS MFAP3 MED17
USP32 HNRNPA1 SLC25A38 SUGP1 SH2D2A SNCB CYB5R4 AIP RAF1 GLI2 METAP1D PARP3 TOE1 LRTOMT GPR161 SUFU ARHGAP1 DMC1 LRFN5 PDE8A RBPJL ZNF277 TBC1D23 EHMT2 STX12
HS2ST1 SLC46A1 ATP8B3 CRYBB2 TCHP NFKBIZ SLC9A8 EFCAB11 TM7SF2 TMEM105 HARS2 ARMC10 EOGT MAP4K4 IMPDH1 L3MBTL2 LYL1 ZNF134 INTS9 SNCA SLC16A6 NAPA CAPS2 EXOC7 PIP4P2
LRATD2 RUFY1 DMRTB1 ZNF174 CPOX GPR152 PCDHGA12 DIS3L ARMH3 SS18 CHORDC1 COG5 TMIGD1 FGGY USP15 MDC1 MYH11 ZBTB8B TRPT1 TAB2 KAT5 PRTG HBP1 NDUFC2 NBR1
TNNT1 SLC6A11 SHC1 NAA60 LYRM9 SOCS3 ST8SIA1 KIAA1958 MORN5 HTATIP2 CANT1 MAK ZNF282 ZNF32 PPL RAPGEF5 LCMT2 VASN DHRS1 PKHD1L1 LONRF3 TRMT1 CYP26B1 TP53BP2 RPS27A
POMT2 H2BC17 WASF1 APOBEC3D TMEM14A SNX11 PCDHB4 SERPINI1 NUP50 LRGUK RIPPLY2 TUSC2 LPXN BDNF HTR4 MRPL38 FBXL18 ZFP30 BDH1 DGKQ PTGES KNL1 KPNA1 NUP35 CCNH
TOB1 RPS6KA6 NUP37 RPLP1 BLVRB SHISAL2A MEIOB MORC4 IGHMBP2 TEAD2 ZNF248 APOBEC3B CCDC110 FBXO31 MRPS21 ZNF600 RPS3 RNF13 NBPF1 CYP4F12 SNRPA1 EPN1 SORD DEPDC5 SPTLC2
ANHX LRRC31 FEV ELOC BRAT1 DENND2B SF3B5 EFNB2 PNPLA4 SDHD KLHL5 DOP1A PFKL COPG2 CCDC150 SYCE3 DTX2 DMD SNRNP35 DEPDC1B CEP63 CCDC148 NUBP2 FASTKD1 POLR2B
RGS3 RALGAPA1 ASRGL1 CTNNA1 CCDC167 UBE2I NSFL1C SOD3 MPHOSPH10 TADA2B BICDL1 ADAMTS10 CACNA2D4 ADGRE3 EID3 PARP9 SLC25A17 IGHV1-24 MYO18B XRCC5 RBPJ TMEM129 ARHGAP21 PSMA6 ING1
LMNB1 ILF3 MIGA1 APOM VPS37D EXTL2 YY1 DHTKD1 FERMT2 SMKR1 PIEZO1 MAPT RBM34 ESPL1 DDX49 DPH6 OGN MLH3 ZSCAN32 MTF2 HUWE1 ROS1 CCDC93 ZNF691 C1QTNF12
GLRX3 NDUFV1 GOLGB1 ZNF420 B4GALT7 MACROH2A1 MMP17 BCLAF1 MGAT4B CDK5RAP1 ARID2 XAB2 FOXB2 MIF4GD ENTR1 TMEM107 RYK CDIPT CCNG2 TNRC6A RNF150 TRAPPC6A GLIPR2 CIZ1 CYREN
EML2 NAALAD2 PIGV SLAIN1 SERTAD2 DLX1 SLX4IP TRIM32 PIM3 GPX1 PRMT9 VSIG10 BUD23 LAMB3 PLPP5 COPS4 CHPF2 ENOX2 LDLRAD3 EBF1 AMD1 HMMR OCIAD2 LST1 AREL1
AZIN2 POLR3B ZNF737 FAM114A2 DIP2C PHF20L1 DOHH LRRC46 ASAH2B ATN1 TMEM167B AQP11 DZIP1 ZNF226 PAK4 LARGE2 CNN1 SRPRA CCDC92 ASB8 PCDH7 PTPRN2 RHOQ PRKAA2 KLHL22
WEE1 THAP2 GLRA1 KIAA1549 SETD4 MYC CALML4 TPH2 SLIRP METTL2A CNRIP1 SMYD2 PARP15 CNMD TMEM272 SFN LMAN2L PIH1D2 LYSMD3 PHTF1 IRF4 WDR36 SUPT16H SUSD6 SKP1
AUNIP FAM114A1 SEC22B MOCS2 GOLGA8B ZSCAN18 TMEM210 THAP8 SH3BGRL3 ERO1A RD3L GPATCH2 TTC31 SKA3 HOOK3 PPP2R3B UTP4 LYRM1 B4GALNT1 PICK1 ANLN ARID3B ZNF165 HGD TAAR1
SLC20A1 SSR3 LCMT1 CKAP5 SPRYD7 NVL TTC22 KBTBD11 HIF1A GPR157 ZSCAN1 KLHL20 RPL35A RIMS2 PLAG1 SPNS1 UBXN2A OXA1L SLC22A9 S100A3 CTAGE1 DEPDC1 CEP78 UROD ELOA
TAOK1 TRABD2B MRPL34 EXOSC10 ZNF549 ARHGAP17 OLFML2A ITGA7 C19orf47 ACY3 CCDC59 TMEM150A FUBP1 SYN2 LRRC47 REPS2 MLST8 CNTNAP1 FHOD1 NFIC H2AC1 PLCB3 PRRT2 CBLC NOA1
IRAK2 ATG16L1 RPTOR MVK IL12RB2 DDAH1 ECE2 PLPP1 MREG PLEKHM1 KIAA1614 TRIML1 KLHL8 SPATA1 AHSP EVA1A TMEM51 TIAL1 GNS GAREM1 C1orf167 GLDN BICRAL C6orf132 ALDH16A1
CEBPG CPSF1 NAGLU RBM24 RNF103 BHLHE41 TSPO RPS10 WDR17 TP73 ATAD2 HSPBAP1 ATP12A CARMIL1 AP5Z1 RSBN1L IFIH1 CDC25C ALKBH7 AQP5 ZNF362 SEC22C VPS50 LY75 TENT2
SRP68 RBBP4 ANKRD12 ZNF561 C6orf89 PLEKHJ1 ZNF568 ZNF354A WSB1 IGSF8 FASN DNMT1 PIK3IP1 RRP15 H3-3A PA2G4 PSMD10 HADHA TEAD4 NECTIN4 IQUB GHDC NOL7 COL4A5 FST
GMNN DDB2 FOXN2 SLC25A18 PDE7B C18orf54 ARG2 DNAJC3 GPR35 IGF2BP1 PPP1R9B MICOS13 GLB1L3 ULBP2 ALKAL2 SDHA TMEM120A ZNF578 THUMPD2 PPM1A MTPN PANK2 SPCS3 ZNF470 PEX13
COA6 KCNB1 WDR83OS SLC35D1 ZNF227 USP38 MKLN1 APIP RNFT1 CALD1 IGKV6D-41 TMOD3 COQ5 MAPK11 RPSA TOMM7 SS18L1 DLGAP1 PHACTR4 PLCD4 UBAP1L TMEM54 MACF1 CEBPZOS YWHAB
CDC40 VNN2 NOP14 EIF1AX CYP20A1 GYPB URI1 PREP PDIA4 SPO11 LRRC27 DHX36 LMBRD1 MCC UGT2B15 RABGGTB TRIM25 LIG4 MRPS18B PRDM12 CWC15 BNIP2 PUM3 NGFR PITPNM3
PARVB KLC2 KLK12 ZNF433 RBM28 TCEANC ZNF816 ATP9B TENT5C ARMCX3 GABRA2 TLCD1 ZKSCAN2 SHLD3 FARP1 PPP1R18 ABHD17A ASPNAT FDX2 ARFIP1 RNF168 GEMIN7 CBLL1 DCLRE1A CREB5
TEX9 HSBP1 SETDB1 ALDH3B1 MBTPS2 CCER1 RUFY2 NKAPD1 CUL5 LAMTOR4 ZNF235 TMEM218 STAMBP POLR1D BCL2L14 PPP2R5B PPP2R2C NPM3 USO1 WDR90 SLC37A1 RIOX2 UBE2V2 IGFBP1 TIGD2
KIRREL3 TMC5 CXCR4 TRAP1 LEKR1 MED22 CLIC1 KPNA3 NAGA MRPS6 GUSB MFGE8 GLUD1 ZC3H7B ODR4 TRIM3 MROH7 SMCR8 CA13 ZNF843 GTF3C2 PVRIG PRUNE1 ACTL6B LZTS2
HMX1 CST3 C11orf98 CATSPERD TRIM16 ENAH SLC35A5 EML3 MRPL11 TBCB ZNF805 CSNK1G2 KBTBD8 CTPS2 CHRM5 GALC PCSK1 ABCG1 INTS13 ATP5MC1 SPON2 ATP5MK ORC3 SGSM2 IGLC2
IGF2BP3 BBS7 KATNA1 LGR5 MEX3C MID1 BCL2L11 TMED7 ISCU RPS12 EIF2AK4 NMD3 ZSWIM7 TGFB1I1 MSRB2 HNRNPUL2 TRIM71 AKAP9 GCN1 TMEM94 CRYBG1 COX16 MAML2 ADGRF1 ACAA2
LRP2BP NELFA TLL2 OSBPL3 ESCO2 GTF3C6 KIF16B MARVELD2 LCORL CYBC1 KMT5C MGAT5 TUT7 MATN3 WASF2 ZNF627 RMDN3 SMAD1 C19orf12 ZNF443 NEK11 MAP6 SBDS CRBN ANKLE1
GPRASP3 FAM161B BSG RBP4 DYNLT2B NPFFR1 FAM107B ERLIN1 NCOA3 PPEF1 SLIT1 DSCAML1 PLXND1 FGF13 ZNF638 SDR42E1 CITED1 PCCB PPM1J CD58 PPP2R5E PTP4A3 TMEM63C C1QTNF1 UBTF
GALK2 FBXO21 EIF2S3 IL18R1 CGRRF1 ZDHHC8 ZFYVE27 PURB AIFM1 BLTP2 PPP2R2D SAXO6 HEYL RAC3 WDR7 CNOT2 NCEH1 HNRNPH1 SLC35B1 RPS9 FBXO42 WDR62 RNF139 NOL4 EPS8
GAB1 ANKRD36 FOSL1 MT-ND4 SRPK3 CD63 FRAT2 RAB22A MACROH2A2 SLC35A4 ERBB3 MMP11 RPS6 AKAP5 CD52 MEX3B UPF2 CALHM6 SELENOT AP5S1 DBF4B CHRNA1 ZNF75D INTS14 B4GALT5
TDG TMEM266 DENND6A PSMB4 MAMSTR FKSG59 TMEM201 PRXL2C PLEKHA4 TAF1B ARL14EP TMEM253 NEUROG3 MTARC1 MS4A6A TIPE3 ALYREF SF3B4 CMTM3 TXN2 TOMM34 HIKESHI APLF MTPAP UPK3BL1
DDIT4 PAFAH1B2 IL40 RPRML ANO4 CDC42EP5 EXOSC8 PITPNM1 TRIM6 SBNO2 RPN2 TACC2 METAP1 ZNF287 NDUFB10 NEDD9 SEMA4G LRP3 PALLD TINF2 RAMP2 MIA3 MAPK8 APOO NAE1
LSM3 RPE65 MYO15A CORO1A SLC35D4 CTU2 MAPK13 USP34 SLC30A9 C3orf62 COX5B DRAM2 IDH3G CSRP2 RSAD2 ACER2 TRAPPC11 FAM228B GNPDA1 OXR1 GMPPB GABARAP FZD6 INSM1 PHF20
ZNF425 CILK1 ASS1 ARHGEF28 ADCK5 CEP57L1 ZNF605 RAB31 SMARCC2 TASOR2 RPS6KA4 DACT2 ITPK1 C14orf119 PSMD7 SMARCA2 SHOX2 HIRA NRXN2 SYCN HIPK1 LASP1 GOLGA4 NSUN3 NASP
CHST10 ECHDC1 RELL1 PCDH9 ZNF132 GFI1 CRTAP OGA BPNT1 VPS37B SLC4A5 NIPAL3 PLAAT1 MDK PALM2AKAP2 SCOC GBF1 IRF2BP1 UBL5 SP1 KIDINS220 INSYN2A CAST SMAD7 PGM1
CNPY4 IRAK4 PDE7A SCN5A TMEM221 CABCOCO1 CDK7 CHMP7 PLPP4 MAP3K4 NCAM1 CDA GLMP TXNDC17 CALML3 ZFP36 COMT MAP3K6 PRR4 RNF111 ABCA1 NRDE2 MYL9 UTP3 INTS11
CCDC117 FEM1C SLC30A5 ITGB3BP GSAP ARHGEF10 IGHV1-3 MRTO4 RCN1 NLRX1 ANKRD11 AIMP1 DDX54 NCAN UPP2 FAM86B1 COMMD6 SF3B6 RRAGA MBD1 VOPP1 UBE2O MGST1 ZFAND4 LRR1
LHX2 MCRS1 ACTR10 UNK TRMT44 ARL17A INPPL1 DTNA FKSG51 FBXW8 ZNF410 SENP5 TMEM33 NPRL2 SIK3 PLEC CYP2S1 MED7 POM121C LHFPL3 PPM1E LOXL4 F2RL1 SLC9B2 TMEM183A
CASTOR1 PTPN11 TNNC2 LENG8 NAP1L5 BUD31 SLC40A1 SRRM4 OPN3 PRDM8 SOCS7 SRD5A3 MTFP1 C12orf43 GANAB RNF149 DEF8 AFMID SPAM1 POLR2C ACADS PIK3C2A KIFC3 RAD51C RAVER1
ATP2B4 KCNMB4 TMEM38B PDCD2L MTERF3 RPL13 RPL37 PXDC1 NAGPA RASA1 ECPAS NBPF11 GALT TTLL3 WDR41 SLC2A8 SLC25A23 RIC8B RTL10 ZBTB3 SLTM FUT1 REEP2 DAPK3 FIRRM
FBXO36 ZNF35 TTC17 DHX37 TMEM150C INCENP ZNF846 NXPH3 ZNF318 MMP3 GLYCTK HACD2 TNIP2 FTO ARPC1A TAF2 HECTD1 ETHE1 EIF2A PPP2R2B AKR1A1 TRIM13 CLASRP ROR2 RNF123
DNAJC18 CORO6 TUBGCP3 ANAPC16 CCDC28A-AS1 GJA3 MILR1 CREB1 NR1D2 RRBP1 ADCY5 FASTKD4 SLC31A1 GOLGA8A SLC35F1 CNTLN GMEB2 ABHD17C ZNF721 KISS1 PAXIP1 SESN2 NRXN3 FAM120A NARF
TMEM9B IL5RA GRPEL2 TRIM46 ALKBH4 GSR POU6F2 OTOR CENPS-CORT SLC25A31 HAGHL TESK2 ZNF534 BTK SOX21 STARD7 NUDT4 ADPRS BCOR TPI1 ADAM12 KRTAP9-6 NRSN2 LRPAP1 PAX9
NFIA ZNF431 RAB6A AP1M1 LRRC41 APOL3 CPLX2 VWA1 SERPINE3 RPS13 MCTS1 APEX2 MTCH1 SRBD1 DOCK9 ZDHHC16 OPLAH ATP6V1C1 SEL1L3 C2orf92 ATXN7L3B CTTNBP2 ZNF547 ASCC2 BIRC3
PCOLCE2 SYNM GMPPA ZNF674 PIK3R3 DENND3 CENPP PPFIA1 PPP1CC HNRNPM H1-0 INSR DHX9 INHBA SRGAP1 POLI HDDC2 IGLV6-57 ENTPD2 ABCF2 INAFM1 TRIM39 PTGR1 GFRA1 RIPK4
ARHGEF3 B3GLCT NR4A1 UBE2W KNOP1 DDX46 NBPF19 CDCA7 ALCAM GPHRB ZDHHC1 EVA1B SEC11A SLC25A13 AFAP1L1 TMEM185A ITM2C GPR108 SCRN3 EIF3J SARDH CLDND1 RSPH4A RAPH1 IQCN
DNAJC22 DST ENKUR AAMDC HPCAL4 HMGXB4 DDX17 MYCBPAP EMC3 MED28 ZNF468 ERVMER34-1 LRRC4 MOV10L1 PRAME FAM204A IKZF4 ZCCHC7 GPR27 CIT INIP TRAF3 SECTM1 CGB2 MRPL54
KRTDAP PTPRF NOLC1 GYPE PDZK1 ABHD17B MXD4 NSDHL TIMM23B HEXIM2 SART1 TLR1 ADD2 OCLN H2AZ1 TMEM41B DDX10 ZNF23 PSIP1 TTC9C LAMTOR3 PDGFRB ITGAL BRMS1 SLC18A1
GDF5 MACO1 CCDC47 FZD4 TPT1 MED15 SYNCRIP ASCC3 SLC4A3 GDF11 SLC7A8 NFKBIA ITPKC PRELID3B MCF2L2 MAML3 CFD UBA1 RBM45 MBD3L1 CCDC71 CSNK1E SMAD9 TRPC7 KANTR
UTP14C SH3GLB2 PNPT1 GPAT3 SLC31A2 UBE2Z ADAM22 LYPLA2 ZNF33A MAVS SRSF7 POLR3D DCP1B LCN6 OSCAR NAV1 EIF1AD ORC2 RPL24 LAT ATP2C1 FXR2 TSC2 PCF11 GABRB1
PAGE1 GPR146 SLC17A4 UQCRC1 NUP62 COG1 KEL ARHGEF39 STOML1 PTHLH DHRS7 GP2 C2CD3 KCNJ4 BASP1 CUEDC1 ADRA2B BARHL1 MS4A3 ALG10B SEC11C DCTN5 DPP7 PIP4K2C PIF1
JKAMP ERRFI1 COL4A3 KLRK1 SMIM10 AKAP13 IL18RAP LRP1 ATP5MC3 SEC24B ZNF487 ST6GALNAC4 PDLIM1 MEIS2 INPP5E DCHS2 SLC39A11 WNT2 ZNF81 RGS9 ARB2A FCER2 MRPL15 PAM TM9SF1
TSPEAR RHOC RPL8 ZNF496 GSX1 LZTS3 RBM43 PGAM1 TRUB1 UQCC3 SNX22 NF1 KIF22 CSRP1 ENC1 PLGRKT DMAC2 RPS8 RPL41 RAD9B RPS4Y1 ATP5IF1 PIGA HSPB8 ZDHHC9
NF2 TMEM259 ZNF512 VCF2 MISP3 COPS7B FAM163B TBC1D25 CACNA2D3 ZNF284 TROAP DZANK1 CDC45 MYADM CHRM1 ALG1 FLNB RWDD4 CIC RFC4 SLC1A1 RHOG ADK SNX17 GPR141
UBXN6 RHOH TSACC BARHL2 RPL35 ARHGAP8 RNASEK-C17orf49 BSCL2 GAMT TRGV4 PDCL3 TERF2 KIAA0408 EVX1 CRYM POLR2G ZNG1B STK11 ST8SIA3 MFAP2 SLC5A3 S100A2 MUC15 FIBCD1 ATG4B
TSPAN3 RANBP17 ZNF445 CAPN1 ZNF891 LONRF1 FIZ1 ODAD4 RPH3AL UNC13B NME5 ITGB1BP1 CC2D1A AKT2 TECPR1 SUPT3H MRPS10 OAS3 RNF130 FAM117B SLC9A6 VIPAS39 SDC4 PRSS23 EN1
PRIM1 URGCP ESRP2 OAZ2 ATL1 GOLM2 ORMDL1 IL10RB PCBP3 COPS8 KCNK5 SLC16A9 METTL16 DISP2 FGFR1 ADGRG1 CELSR3 KIAA1586 CHCHD6 CTBP2 ZNF613 PDE3A UBE2D2 SYNE2 SLCO2B1
SLC20A2 HMBS PPP1CA ZNG1E SPART RPGR KLF16 NUBPL ACD RPL39 RABL2B NOP10 UBE2F-SCLY C5AR2 TMEM198 KLHDC7A MSL2 RPS6KL1 KPNA5 LRRC43 KXD1 NLE1 DUSP8 PDE3B ATP5MG
MBIP RPS11 SLC35E2A MSH6 DTX4 PLEKHG1 PRMT5 XPO1 FOXN3 TBX3 RAB1B TAF15 TAPBP SNIP1 JRK ASAP1 COL11A2 PSAP BOP1 EBF2 LRRC2 PAICS MAPK3 EPHX2 PPP5D1P
GAS2 DTL CCDC81 CPVL NANP PHF24 USP16 HAUS7 HMGN4 LIN7C TACC3 TRA2A SLC9A2 HAUS5 NDRG4 GJD4 SPATA4 ZNF182 ZNF575 ERICH6 SMARCA5 ASPHD2 LSM14B CFAP69 ODAM
GLB1L2 CENPN SLC12A2 GOLGA1 PRICKLE3 SERGEF CCT2 ZNF347 SLC35D3 TMEM151A MAD2L1BP LEO1 RBM12 TMEM203 TMEM164 CCNP NECTIN2 TYW3 HOMER3 YRDC NXT2 ALPK1 TMEM222 LIFR MYOM1
ATP6V1D ANKRD13D CEP68 VIPR1 SF3A3 ITGB7 MIER3 ASB7 LSM4 ASTN2 CDC37L1 HCFC1 RPS15A KCTD15 CHST12 IGF2BP2 GAPVD1 SLC16A1 CSAD MED10 SAMD15 MB21D2 ME2 TAGLN2 PPIE
PRIMPOL ARPC1B ZFHX4 FANK1 UBAP2 FOXO1 METTL4 ZMYM5 COL6A5 TBXT RRP36 RAB24 TJP3 CCKBR DNPEP PCGF1 VCAN GRM2 UBE2A NCLN GPR19 FAM219B CRYBB1 OSTM1 POLE
ZBTB22 TBC1D16 THBS1 RANBP3 AASS PKN2 SLC7A6 CEPT1 GABARAPL1 MIPOL1 MUC12 SMG8 HSPA8 WNT10A TRPC3 SLC2A4RG SCAMP4 ERP44 DHX34 FBXL20 APOF BIN3 BICD2 GLP2R SCD
CCDC137 TXNL1 THTPA DENND4A ZNF827 DCTN2 DUSP16 ODC1 BLOC1S4 IPO11 COX6A1 ABCF1 ZNF26 NUP54 IGFBP5 IL12A KLHL26 FSD1 UBE2S KLK4 AGAP3 ZNF540 RBMS2 POLR2E ANKMY1
HNRNPUL2-BSCL2 DDX18 CBR4 FBN2 SIM2 R3HDM2 MTUS1 VPS26A DAZAP1 LOC102724594 PSMB3 PTGER2 PTPRJ BTAF1 LMBR1 VANGL1 TFCP2L1 ANKRD50 SALL4 UQCC2 ARID3C RXRG EPHA5 ZNF683 H2BC9
CMKLR1 SSTR5 MLEC FRMD8 FBXW9 MRPL45 DCP2 TRIM59 SFT2D3 ZNF708 RBBP5 VPS37A ARHGAP32 SLC6A9 BMP4 EPM2AIP1 MRE11 PTPN13 PRPF40A MATN2 GYS1 SPMIP4 SUMF2 COA1 LZTR1
GNE PATL2 MBOAT2 GRB10 SINHCAF GALK1 COASY BCL6 RHOF NFYC MTNAP1 APPL1 MYOT USP49 ANKRD17 PHKB ABL2 ZNF709 LGR4 BRD9 ATL3 INSM2 MAP3K7CL HS1BP3 RSRC1
ACOT1 LYPLAL1 SEC23IP ALDH7A1 HECW1 ARAF DDHD1 TRMT1L PSENEN RNF43 LMF2 SLC9A7 PDGFB TMEM255B E2F2 HSF2BP RAB11FIP3 NRXN1 EAF2 ID3 NNT NPEPPS GMPR2 SLK KIF17
MEIS1 ZFP64 C14orf39 TMEM39B MMAB NEU1 SMUG1 SDHAF3 CMTR2 TSPAN5 NUCB2 DYNLT1 ZFYVE19 FXN DRG2 AKT1S1 OSMR CAMLG CEP43 AK1 PLSCR3 ACP5 KCTD3 RLIM CSNK1G3
MAN1B1 FANCC LRRFIP1 PSME3 PRR7 SLC38A12 SLC38A7 ZNF800 RSPH1 CEP20 UBE3D LBH RPL23 NDUFA5 NEGR1 CT55 SHFL ETV4 GRM7 SNED1 NPTXR MTREX DEGS1 ANKRD18A HS6ST1
MNAT1 MRM1 MMP14 C11orf52 AIG1 ANP32E MTCH2 COXFA4 STYXL1 KRABD3 PHKG2 ROMO1 PRRX2 ZC2HC1C ATP8B2 OARD1 DERPC BICD1 CPLANE2 KCTD12 NTMT1 PSMG3 NLGN1 C12orf60 SP140
PPP2R5A ACBD4 RHOU RMND5B ZNF787 NBEA GPR37 PNISR FBXO17 RPS15 ZBTB17 NDUFS3 IFI30 ZSCAN10 TBL3 SAMD10 HLA-B TP53INP1 STX8 MAGI3 MBNL1 ZNF589 PGAM5 TRIM16L VSIG8
MKRN2OS DLD SPNS3 GNAI2 TMEM59L ZFP41 ZNF257 NUDT22 XRN2 RPF2 TMEM273 ADNP2 NELFB SMOC2 PSMD14 RASSF6 HGH1 PLCD1 KAT2A ZNF717 SOX12 ADAMTS1 RTL9 RCC2 SPTBN1
MPND DRC2 CCDC28B VSIG10L KLC1 FAM237B OGFRL1 SLC14A1 LRRFIP2 DUS4L ATP5MF PIK3CA ERICH1 CDK5R1 NTAQ1 ULBP1 VDAC3 TMEM18 NIF3L1 UTS2B ZNF536 PKNOX1 NDUFS8 LZTFL1 SUCLA2
PRR15 NPFFR2 CDK18 MROH9 FBXO46 PRKCE FRMD6 PSD4 RHBDD3 MRTFA KCNIP2 RAB21 GTF2I CENPO TDO2 PTK7 OLR1 HYPK ATG4D TIA1 DHDH PRUNE2 PTK2B TMEM217 SERAC1
GGNBP2 CXorf58 CDCA8 GHR FLOT2 COQ6 CHIT1 CKLF-CMTM1 LRRC49 ZFP91-CNTF SLC39A6 PPP2CB CSNK2A1 ZMYND19 TOMM6 RFX7 S100A13 RAI14 ANAPC2 PKN3 NKX2-6 HELB ADAMTS6 TESPA1 REEP4
QDPR GRIK2 MAPK8IP2 POLR3F WBP1L TINAGL1 TMEM128 DNAJC11 CPNE5 CSTF2T TPD52 ZNF652 ZXDA NFYB FSTL4 INTS2 PPP1R11 EGF EIF2S2 ZNF546 FGF5 SPAG5 SGK3 ARHGDIA ZER1
POLR2H ADCY7 EED DDX52 TRAPPC10 SLC43A1 DNASE1 BAZ2A HOXA9 STOM TBC1D19 PARP6 PKP3 ATP5PB ATP2A2 DHRS11 KDM4B SAP18 SETX GAD1 OR5P3 OTUD4 TIMP1 ZNF419 CCT8
IGFBPL1 SAP130 ETV6 DMAP1 ZC3H14 SEMA5B C5orf47 CFAP20 ZNF311 QRSL1 KATNIP MRPS14 GLE1 OTULIN PLXNC1 DBX1 TP53TG5 WDTC1 PM20D2 ZGPAT ZNF860 DNAJC30 PI4K2B TAF11 HNF4G
PEX3 TMEM109 PDIA3 PDLIM3 RPL21 NSUN4 DDX50 UPF3B RTEL1-TNFRSF6B NOX4 ROR1 STX1A GRAMD2B TMEM67 TPGS2 C19orf38 PRKAR2A PPCDC SMAD3 ZNF292 HGFAC SETMAR EPHX4 PHLDB2 AIM2
TBL1X NFAT5 TMBIM6 FNDC3B PDP2 NUDT14 NEK7 FAM81B GALNT2 ZYG11A NADK2 GON7 CYB561 STXBP4 ATP5F1E MAPK7 DNAAF1 ARF4 DNAJC5B RMC1 CCL11 NLK NUDT4B CABYR ADISSP
RCE1 CFAP91 ANKRD29 PSMC5 RASD1 KCNK2 CHSY1 FOXO4 SAT2 HSPA1B WHRN CUL4B SMC3 GNG4 ATXN7 BMS1 CALHM5 STXBP5L DHRS4L2 SPRYD3 MAP3K21 CSTA MED27 FAM241A CHN1
HILPDA RALGDS TOR1AIP1 CEBPD TRIM36 PHTF2 SPECC1L AHSA2P BORCS7 IL1RAPL1 USP37 TGFBI MAN2B2 CCDC61 SNORC MKNK1 PSMA3 LTO1 TSPAN7 MIS18BP1 FH DLX4 SPTLC1 CFAP298-TCP10L ARHGAP5
SLC68A1 IMMT HSPB6 STX4 PITX3 TFAP2A TBXAS1 NDC1 UBA5 TRIM33 ALOX5AP TRIM8 TRAF1 GPR153 SLC36A4 RUSF1 HSPE1-MOB4 APBB2 ACP2 LAMC1 MYL6B HUS1 ANKRD22 RAP1B MIPEP
LRRC8C PTCH1 TRIM50 FAM131C ESYT1 CD34 GYPC LARP1 DDX6 TSNAXIP1 ZNF629 OTULINL PIGQ FTSJ3 SYNGR3 HIP1R PLOD3 DNAH2 NAT1 CLDN3 ESCO1 GFPT1 SH3BP5 KDM4A ZNF430
TCEANC2 TAF12 RRAS CYB561D1 TRPM8 EPHB4 DACT3 CDC14B EGLN1 CASKIN2 TRMT5 TMEM145 GCSH KIAA1671 FRAT1 TEKT2 EFCAB10 PLEKHA5 BCL7C MN1 HMBOX1 EFL1 CACNA1H SCFD2 ARSK
PRCC RNPEP RHOV TAF5L ZDHHC23 FANCB CRNKL1 MEGF11 TNIP1 STXBP3 NPTN SLC35G2 BRINP1 CLBA1 CYB5D1 SLC25A3 FZD3 ATP13A3 TENT4A KCTD13 NOD1 ISG15 KASH5 KLF15 SVOP
HSPE1 CNOT7 SMAD2 EEIG1 ZNF48 EPAS1 CSTPP1 GPC4 EHD2 SLC35B4 PPM1H HIPK2 WAC ACSF3 ECE1 POU2F3 CCPG1 CTNNA3 CALHM4 PER2 MITD1 PSMD11 PLA1A RAB23 EYS
ZNF776 SENP2 DNAH14 POGLUT2 TPRA1 ACAD9 ESRRG CDKAL1 CDKN2A RHBDD1 RINL RB1CC1 GIGYF2 EIF3D RGL1 ARHGAP42 SNRPD2 MRPS33 RAP2B NOXA1 MADCAM1 POT1 CNTD1 TEDC1 NUF2
TRAPPC13 DAPK1 LAMTOR2 RARS1 AMZ2 PIAS2 SNRPG IL6ST RNH1 MRPL3 ZNF225 URB2 DCXR PANX1 MYL12B CENPI BCL7A SH2D3A COMMD10 MYG1 ARID1A ARPP19 CACTIN VPS26C APOL2
ELP4 THUMPD3 SLX4 POU3F2 P2RX4 FADS1 ZNF185 SNX31 SETD1A ABLIM3 PER3 PTGFRN C1RL TMEM63B ZNF587 FGF12 ATP6V0E1 TYK2 BCAS2 REEP5 TP53BP1 TRIM67 RTL8A SDC1 IL15
KPNA4 STK36 PHYKPL DUSP12 TOR2A RBM4 TENT5A CFAP20DC GTF2H5 HPF1 PDLIM7 TBC1D8 GPRC5C SCN9A DESI1 MADD MEI1 NR1H2 CHD1L IMMP1L BRPF3 JUP RAP1GDS1 SMYD5 AHDC1
GADD45GIP1 NPM1 MTMR8 BCS1L SHISA8 P2RY1 MAT2A UNC5C LEPR TMEM82 DRC8 SLC8B1 POGLUT1 ZNF771 TRIM65 MEAF6 MLPH LIG1 SLC25A14 DZIP1L RANBP9 STK32C THOC5 PDE8B FBXL17
IGFLR1 UQCRB DGKG EDEM3 BCORL1 RASSF3 DLGAP5 AXIN2 NR6A1 LGALS1 MCTP2 H2AX PRIM2 MRPL22 RPA3 STMN1 TESC RAC1 CD164 KCNN4 ERI2 HIC1 POLB PTDSS1 ARHGAP20
SCYL2 ZFP1 AK2 TTC32 MECOM SGPP2 FOLR3 MTMR14 B3GAT3 ZDHHC4 CBX1 TUFT1 SARS1 EIF3G ZNF217 HAPSTR1 RANBP1 LBHD1 IGLV3-19 FERMT3 ERBB2 GSTA4 CYCS SAXO5 FGF17
NOP16 ZSCAN12 ALKBH6 IGF1 THOC3 IFNAR2 INF2 PXN DEF6 HSDL2 HELLS PHACTR2 RCOR3 FHIP2A PRKCA DPY19L1 MRFAP1L1 POFUT4 BPGM LIPT2 ST6GALNAC1 NCOR1 DRD2 SAGE1 KPNA6
KRTCAP2 SAMM50 HOXA11 CLUH NCCRP1 AFG2B MPDU1 ACTR6 SPDYA CREBZF DHX38 DAG1 MPP3 CAMKMT RARG FSBP PLCD3 MTA3 ABCC4 SUPV3L1 ARPC2 DELE1 YWHAG CHPF BAAT
ANXA6 SCN8A BTBD10 YOD1 ASCC1 DNAL1 FBXO24 NGRN FAM13C CABLES1 KAT7 PBX3 BEAN1 EFCC1 LUZP2 FLT1 ODF2L CTNNBIP1 PIWIL2 PPP1R3E VPS13D ZNF763 IPO13 HR SCAMP3
TEDC2 MRPL44 SHBG DECR2 NAIF1 ZNF251 ID1 MYBL1 ZGLP1 USP3 MSRA FAM3A VAPA SCLT1 CEP70 ABLIM2 AGTPBP1 THNSL1 COQ8B PARP12 SLC39A1 RAB11FIP4 TMEM242 MAP3K10 KLHDC10
SLC10A4 DRG1 HSPB1 TOR1B SULF1 MAP2 KRT15 MTHFD1L TRBV7-9 PIAS1 CCHCR1 CPED1 BEND7 DEMA1 GALNS CFL1 IRF2BPL TUT4 MYO1D FBXO38 FCRLB CSNK2A2 PPIL2 FFAR3 MARF1
TOR1AIP2 ZNF461 SOCS5 PRR27 YBX1 PMP22 DNAAF8 FAM32A PARN PPFIA4 POLA1 UBE2D1 COMMD5 NAP1L1 PPIL3 DDX1 CLDN6 ASB3 EMP1 MAML1 TYRP1 LRP5 ATF1 PPP2R3C AEN
DENND5A CSAG1 ABCC11 TCP11L1 ZNF426 MRPL32 SLC18B1 TMEM248 CBL ANXA3 CAPZA1 NRG4 CADPS2 PCGF5 BLZF1 TEC LRPPRC SECISBP2 DHPS OGDHL VPS37C UBQLN1 LIMK2 LRWD1 MRPL42
TACO1 PTPN9 IPO8 KCNJ5 ARMC8 OR4K17 MSRB3 CFAP97 NRF1 SLC39A9 CFAP52 SACS PARD3B PYGB CTNS PPP1R12A RNF7 KCNJ1 ABCD1 NEK5 ANTKMT SLC25A22 CNN2 DUSP13B UBE4B
NSG2 PLXDC1 RPL10 PTRH1 SYNPO TXLNG ZNF791 ZNF681 UCKL1 TNFRSF1A ZBTB38 AMMECR1 OTUB2 VEPH1 TOR3A CYB5A YJU2 MSRB1 KIAA0753 ZNF30 CHML ARFGAP3 XPOT LCE1F RASAL1
SPMIP8 SMCO4 NOL6 NUP210 STX3 CCDC134 USP19 AP1S3 DMTF1 GPN1 CPNE1 RNF220 SUB1 B4GAT1 RFFL GPBP1 CCZ1B CCDC78 ASMTL PTPRS GH2 TMTC2 FXYD6 EXD2 PSMB5
GFOD2 LRRC52 GTF2A1 TBX6 MBD5 SAR1B LUC7L3 TUBA1B P3H4 KCNJ15 HENMT1 ERVFRD-1 SHISA2 PIK3CD PRKG1 CEP19 ADCK2 NFKB2 HMGCS2 ANAPC7 YKT6 RDH16 XKR5 FRMD5 SPRED1
SEMA6B HRH3 DKKL1 GREM2 TMCC2 WAPL CYB5D2 LRP8 FAM217B ZNF548 IFI35 PROX1 NET1 C7orf25 ZNF485 EXOC3 METTL13 FAM177A1 PRDM16 PCDH10 XRN1 COPZ1 FUNDC1 APBB3 ALOX12B
POMC SYT7 USH1G MRPS16 FOXC1 NFIX WWP1 TASOR CFAP45 SUPT5H KDSR ZNF84 NKTR VMAC NLRP8 TNFRSF19 BUB1B ASTL BCL9L LCP1 UBC CCDC127 PYGL ELP2 SLC26A2
AJUBA SH2D7 PRKRIP1 RBMX2 ABHD3 GAS1 NINL MGST3 JAK1 DNAJC7 DPH2 ACBD6 ZNF706 NOMO1 VEZF1 HMCN1 DCAF6 RPS6KA2 DIRAS2 SCNN1A CHD4 TRMT6 SLC6A16 DAGLA TUBGCP2
EPB42 DUSP11 FRS2 MYBL2 RPL13A IRF6 CDK5 ANKRD20A4P CYB5R1 ZFAT WDR91 NPHS1 SIX2 BAD PADI4 TSPAN9 RNF14 FDFT1 PABIR3 SYNE4 VRK2 ZNF813 SALL2 SAXO4 PRKDC
CCNJ PCSK9 CCDC91 MAGIX ITGB1 TMEM143 NUP160 TMEM231 TMOD1 PCIF1 GPATCH3 NKIRAS2 RRM2B FTH1 MYO6 LONP2 CHMP1A PPP1CB VASH2 MMS19 ZNF550 TBC1D32 CSTF1 CCDC85C AGGF1
WDR25 GTPBP6 SLC44A3 IL22RA2 GXYLT1 WDR46 IL20RA CNTFR ARL6IP6 NEK3 RPL17-C18orf32 ALS2 PKM DALRD3 MIR9-1HG ARSG HAUS3 CSRNP3 FJX1 PGS1 GRIA2 ARHGAP12 GPR3 FBXO33 ZNF280C
IRGQ BPTF CTDSP1 CCM2 MBOAT1 DLC1 JUNB GBA1 BEND5 CLIP4 CUL2 ICAM3 TMEM175 ZFYVE9 EDAR WDR45B STXBP5 MARS1 TMEM50B MTHFD1 TTC21A PELP1 PCDHGB2 BDKRB1 CYLD
NUDT15 ADAMTS5 METTL1 TXN FAM184B MED14 LSS SLC52A3 ZNF175 CIMIP2C RBMS3 CCNA2 PEG10 CBLB TMEM178B TMSB15A INSIG1 HPS4 TXNL4B SCCPDH TPRG1L KDM5C KMT2D DNAJB14 ABCA8
LSM1 SULT1A1 CEP57 MRPL48 INPP5D ARFIP2 ST13 CYTH2 SIRT1 ENDOD1 MGAT1 HERPUD1 CXCL2 RIOK2 XKR9 FARS2 RALGAPB CTPS1 SNAI2 SEPTIN2 WASHC2C STAG2 WWC3 NCOA5 MYEF2
NAA38 ZNF76 ENTREP3 H2BC26 LMNA PSMD6 OXTR PTP4A1 ARL3 PELI2 TRMT11 B4GALT2 ZNF260 SCNN1B CPT1A PAK5 WDCP ATPAF1 BNC1 KCNQ3 DNAJC10 CCDC198 DHCR24 COPS9 UNKL
HMGCL HPN HSD17B6 MT1E NHLRC1 FAM229A ABHD5 INSIG2 GPR155 PRDM6 GPT2 GORASP2 PXMP2 TOGARAM1 STPG2 SLC48A1 ACSM4 VPS35L GPR180 FBXL14 GOLGA3 PAPSS2 STAG3 TBC1D5 DNASE2B
SENP6 TONSL GRSF1 TDRD12 SYTL5 C13orf46 ZBTB21 PYROXD2 TAP1 PCNP MICU2 DERL2 ZNF599 CST9 TBCD TMEM86A OTUD3 ZFR FAM53C CAAP1 MXD1 BTNL9 ZNF286A HSD11B1L SHC4
DYNLT3 EBAG9 ADGRD1 ARIH1 MSMP RAB3C USP21 RAB11A STIP1 VAX2 RWDD3 RDH10 CD19 SPX BANF1 TTPA ZNF3 CTU1 SLC2A10 AP3S2 DHDDS TMEM100 ZMYM4 ANKRD62 HSPD1
PDPK1 GNAL PLD2 PHLPP1 HTD2 BABAM1 ATP10A RIF1 PLAA KIF2C TRAF6 TRAV36DV7 TIMM8B ZNF786 SNX14 ZNF521 PFDN1 PDE11A GLB1L KLF4 PAK1IP1 NCS1 FUNDC2 SAMD13 SLC7A14
ZDHHC24 ACSS1 MAK16 GDF2 MOB3C POU2F1 MCM8 RABEP1 RASSF1 RSL1D1 TMPRSS13 CNEP1R1 CRB2 DNAJB4 AGTR1 CCDC191 CXADR TRABD2A SDF2L1 COQ2 SLC25A29 ATG2B NEUROD4 MRPL36 LUC7L2
GC LINC02693 FAM174C DCK MDGA1 TTLL7 SFRP1 PCYT2 PAFAH1B1 RSRC2 EPHA10 UFSP1 XRRA1 HECTD3 PCDHA12 HMGCR GCAT ZBBX DNASE1L1 RECQL5 HECA LETMD1 CDKL2 ARPIN-AP3S2 SNX30
